Organism: Homo sapiens
Source: GeneSigDB
Tissue: In Vitro
Study organism: Human
Platform: Affymetrix human genome U133 (HG-U133A and HG-133B)
Source paper: PMID 16618722, Table11

Genes (99):
- ABCA1 (ATP binding cassette subfamily A member 1)
- ABCG1 (ATP binding cassette subfamily G member 1)
- ADA (adenosine deaminase)
- ARHGEF17 (Rho guanine nucleotide exchange factor 17)
- ARHGEF7 (Rho guanine nucleotide exchange factor 7)
- BCL6 (BCL6 transcription repressor)
- BCR (BCR activator of RhoGEF and GTPase)
- CD59 (CD59 molecule (CD59 blood group))
- CDC42BPB (CDC42 binding protein kinase beta)
- CELF5 (CUGBP Elav-like family member 5)
- CHRNA3 (cholinergic receptor nicotinic alpha 3 subunit)
- CITED2 (Cbp/p300 interacting transactivator with ED-rich tail 2)
- CLDN7 (claudin 7)
- COL18A1 (collagen type XVIII alpha 1 chain)
- COL5A1 (collagen type V alpha 1 chain)
- CTSH (cathepsin H)
- CXCL12 (C-X-C motif chemokine ligand 12)
- CXCR4 (C-X-C motif chemokine receptor 4)
- CYP1A1 (cytochrome P450 family 1 subfamily A member 1)
- DCTN2 (dynactin subunit 2)
- DDR1 (discoidin domain receptor tyrosine kinase 1)
- DLL4 (delta like canonical Notch ligand 4)
- DUSP10 (dual specificity phosphatase 10)
- DUSP4 (dual specificity phosphatase 4)
- EDN1 (endothelin 1)
- EFNA1 (ephrin A1)
- EFNA3 (ephrin A3)
- EFNB2 (ephrin B2)
- EGFR (epidermal growth factor receptor)
- EPHB4 (EPH receptor B4)
- F3 (coagulation factor III, tissue factor)
- FGF1 (fibroblast growth factor 1)
- FGF2 (fibroblast growth factor 2)
- GJA4 (gap junction protein alpha 4)
- GPC1 (glypican 1)
- GSTM1 (glutathione S-transferase mu 1)
- GSTM2 (glutathione S-transferase mu 2)
- GSTM3 (glutathione S-transferase mu 3)
- HIF1A (hypoxia inducible factor 1 subunit alpha)
- HK2 (hexokinase 2)
- HMGA1 (high mobility group AT-hook 1)
- IGFBP5 (insulin like growth factor binding protein 5)
- INSR (insulin receptor)
- IRF4 (interferon regulatory factor 4)
- ITGB4 (integrin subunit beta 4)
- KIF13B (kinesin family member 13B)
- KLF15 (KLF transcription factor 15)
- KLF9 (KLF transcription factor 9)
- LAMA5 (laminin subunit alpha 5)
- LEPR (leptin receptor)
- LPL (lipoprotein lipase)
- MLPH (melanophilin)
- MME (membrane metalloendopeptidase)
- MMP1 (matrix metallopeptidase 1)
- MMP7 (matrix metallopeptidase 7)
- MMP9 (matrix metallopeptidase 9)
- MPZL2 (myelin protein zero like 2)
- MYO10 (myosin X)
- NFATC2 (nuclear factor of activated T cells 2)
- NFKB2 (nuclear factor kappa B subunit 2)
- NRP1 (neuropilin 1)
- PALM (paralemmin)
- PDE3A (phosphodiesterase 3A)
- PDGFA (platelet derived growth factor subunit A)
- PDLIM1 (PDZ and LIM domain 1)
- PIM1 (Pim-1 proto-oncogene, serine/threonine kinase)
- PKD1 (polycystin 1, transient receptor potential channel interacting)
- PRDM15 (PR/SET domain 15)
- PTGS2 (prostaglandin-endoperoxide synthase 2)
- RAPGEF5 (Rap guanine nucleotide exchange factor 5)
- RGS3 (regulator of G protein signaling 3)
- RHOA (ras homolog family member A)
- RIPK4 (receptor interacting serine/threonine kinase 4)
- SDC1 (syndecan 1)
- SEC14L2 (SEC14 like lipid binding 2)
- SEMA3C (semaphorin 3C)
- SEMA4B (semaphorin 4B)
- SEMA4C (semaphorin 4C)
- SERPINB9 (serpin family B member 9)
- SFRP1 (secreted frizzled related protein 1)
- SLC2A3 (solute carrier family 2 member 3)
- SLIT2 (slit guidance ligand 2)
- SOS1 (SOS Ras/Rac guanine nucleotide exchange factor 1)
- SPAG6 (sperm associated antigen 6)
- STK35 (serine/threonine kinase 35)
- TAGLN (transgelin)
- TGFBI (transforming growth factor beta induced)
- TLE2 (TLE family member 2, transcriptional corepressor)
- TNC (tenascin C)
- TRAF3IP3 (TRAF3 interacting protein 3)
- TSC22D1 (TSC22 domain family member 1)
- TWIST2 (twist family bHLH transcription factor 2)
- UNKL (unk like zinc finger)
- VCAM1 (vascular cell adhesion molecule 1)
- VCAN (versican)
- VEGFA (vascular endothelial growth factor A)
- VEGFB (vascular endothelial growth factor B)
- VEGFD (vascular endothelial growth factor D)
- ZCWPW1 (zinc finger CW-type and PWWP domain containing 1)

Signature: InVitro_Glesne06_108genes
Table 1. Transcript levels for representative MEDIC angiogenesis genes and MRSL genes
